PMC7738479-Table 2.XLSX-MARKERS-ADC Markers Specific For Either SETDB1-high Or -Low Samples SETDB1
Homo sapiens, Enrichr library Rummagene transcription factors

Study: PMC7738479
Set type: gene sets mined from supplementary tables of open-access papers
Resource: https://rummagene.com/

Genes (41):
ABCB4 AMTN AQP8 BARX1 BHLHA15 BPIFA2 CALCA CARD14 CASKIN1 CCDC169-SOHLH2 CGA CHGB CHRNA5 CNFN CNGA3 COX7A1 DSP ECEL1 FGF19 FHL1 GAS6 GPT2 H2BC13 H2BC5 HMGB3
LARGE2 MMP11 OBP2A OBP2B PLA2G2F POLB RCOR2 SCN4A SLC39A5 SMCO3 SOHLH2 SPINK4 STPG3 TBX15 WASF1 WDCP
